Disease: arthrogryposis multiplex congenita-3
Species: Rattus norvegicus
Database: Alliance of Genome Resources disease annotations
Description: An arthrogryposis multiplex congenita that is characterized by decreased fetal movements, hypotonia, variable skeletal defects, including clubfoot and scoliosis, and delayed motor milestones with difficulty walking and that has material basis in homozygous or compound heterozygous mutation in the SYNE1 gene on chromosome 6q25.
Identifier: DOID:0080979
Synonyms: AMC3; AMCM; arthrogryposis multiplex congenita 3, myogenic type; arthrogryposis multiplex congenita, myogenic type
Parent terms: is a arthrogryposis multiplex congenita
Evidence codes: IEA electronic annotation

Associated genes (1):
- Syne1 (spectrin repeat containing nuclear envelope protein 1): implicated via orthology, IEA based on SYNE1 (Hsa)
